Gene list: mtor
Organism: Homo sapiens
Source: Harmonizome dataset Phosphosite Textmining Biological Term Annotations
Set type: biological term
Association: protein-biological term associations by occurrence of biological term in abstracts of publications describing phosphosite on protein
Measurement: association by text-mining
mechanistic target of rapamycin (serine/threonine kinase). The protein encoded by this gene belongs to a family of phosphatidylinositol kinase-related kinases. These kinases mediate cellular responses to stresses such as DNA damage and nutrient deprivation. This protein acts as the target for the cell-cycle arrest and immunosuppressive effects of the FKBP12-rapamycin complex. The ANGPTL7 gene is located in an intron of this gene. [provided by RefSeq, Sep 2008] (NCBI Entrez Gene Database, 2475)

Genes (135):
SGK1, TERT, MTOR, RPS6KB2, CARHSP1, H2AX, AMBRA1, MAPK8, SMAD5, PDCD4, CCT2, PDPK1, FASN, RICTOR, RPTOR, IKBKB, GSK3A, CAD, NR3C1, AKT1S1, H3C1, PPP1R14B, FOXO1, NDRG1, EIF2AK3,
PDE4D, PRKCA, MSN, ISCU, MAPKAP1, AR, PTEN, ABL1, IRS2, SMAD1, RPS6, EIF2S1, MAP4K3, POLDIP3, SRPK1, CDKN1B, TELO2, GSK3B, HIF1A, RELA, ESR1, PRKAR2B, SFN, EEF2K, EEF2,
INSR, STK11, JUN, MKNK2, TP53, AKT1, GLI1, MDM2, CDKN1A, TSC1, MAP4, GRB10, LIMK1, TBC1D1, AKT2, FBXW8, STAT5A, FLNC, NFATC4, EIF6, TSC2, MAPK14, RRN3, DEPTOR, LPIN1,
CAMK2A, EIF2B5, PRKAA1, PRKCE, BAD, PPP1R12A, LIPE, STAT1, RHEB, PRKD1, STAT5B, HSF1, RPS6KB1, EIF4EBP1, STAT4, RB1, TTI1, GYS1, MAPK1, EIF4G1, BCKDHA, EIF4E, CDK1, PRKCZ, IGF2BP3,
FLCN, MAPK3, EZR, MAPKAPK5, ELK1, TBC1D4, NFKBIA, ACACA, HNRNPA1, NFKB1, TFEB, NOS3, MAF1, PRKAR2A, BECN1, IGF2BP1, STK4, EIF4B, IRS1, YY1, RPS6KA1, DAP, KRT17, SHC1, MKNK1,
SRC, FOXO3, JAK2, PRKCD, PRKCI, CREB1, ULK1, STAT3, PRKAA2, PRKCQ
